Organism: Homo sapiens
Source: Gene Ontology annotations
Aspect: biological process
Evidence codes: IEA electronic annotation

Genes annotated directly (1):
- CREB1 (cAMP responsive element binding protein 1): involved in, IEA

Further genes annotated to more specific terms (8):
EPO, EPOR, JAK2, KIT, MT1X, MT2A, RHEX, STAT5B

GO term: response to erythropoietin
Any process that results in a change in state or activity of a cell or an organism (in terms of movement, secretion, enzyme production, gene expression, etc.) as a result of an erythropoietin stimulus. Erythropoietin is a glycoprotein hormone that controls erythropoiesis.
Identifier: GO:0036017
Parent terms: is a response to cytokine
Child terms with annotated genes: cellular response to erythropoietin (8)
